larval brain ensheathing glial cell
Drosophila melanogaster, Alliance of Genome Resources curated wild-type expression

Ensheathing glial cell of the larval brain. There are approximately 12 of these cells in each brain hemisphere throughout larval development (Omoto et al., 2015).

Identifier: FBbt:00052370
Synonyms: embryonic/larval brain ensheathing neuropil associated glial cell
Parent terms: is a embryonic/larval ensheathing glial cell; is a larval brain neuropil glial cell

Genes expressed here (1):
- drl (derailed): (third instar larval stage, in situ reporter) PMID:28675433
